microRNA set: GO0007210 serotonin receptor signaling pathway
Species: Homo sapiens
Database: miEAA, miRWalk GO mature

microRNAs (2):
- hsa-miR-9-5p
- hsa-miR-22-3p
